# ciliary tip

Organism: Danio rerio
Source: Gene Ontology annotations
Aspect: cellular component
Evidence codes: IBA biological aspect of ancestor

Part of the cilium where the axoneme ends. The ciliary tip has been implicated in ciliary assembly and disassembly, as well as signal transduction.

Genes annotated directly (1):
- odad3 (outer dynein arm docking complex subunit 3): is active in, IBA

Identifier: GO:0097542
Synonyms: cilial tip; cilium tip; flagellar tip; flagellum tip
Parent terms: is a cellular anatomical structure; part of cilium
